# post-spliceosomal complex (GO:0071020)

Organism: Homo sapiens
Source: miEAA, GO Annotations indirect mature

microRNAs (74):
hsa-miR-519d-3p, hsa-miR-6793-5p, hsa-miR-4435, hsa-miR-520c-3p, hsa-miR-6794-3p, hsa-miR-20b-5p, hsa-miR-150-5p, hsa-miR-520h, hsa-miR-4270, hsa-miR-1302, hsa-miR-9500, hsa-miR-421, hsa-miR-4731-5p, hsa-miR-526b-3p, hsa-miR-1266-5p, hsa-miR-520d-3p, hsa-miR-520a-3p, hsa-miR-372-3p, hsa-miR-4252, hsa-miR-548s, hsa-miR-3194-5p, hsa-miR-4518, hsa-miR-302a-3p, hsa-miR-7155-5p, hsa-miR-186-3p,
hsa-miR-520e-3p, hsa-miR-519c-3p, hsa-miR-3122, hsa-miR-1304-3p, hsa-miR-106b-5p, hsa-miR-588, hsa-miR-106a-5p, hsa-miR-6720-3p, hsa-miR-7151-3p, hsa-miR-6754-5p, hsa-miR-4701-5p, hsa-miR-93-5p, hsa-miR-4298, hsa-miR-520b-3p, hsa-miR-4639-3p, hsa-miR-3170, hsa-miR-302b-3p, hsa-miR-520g-3p, hsa-miR-668-5p, hsa-miR-17-5p, hsa-miR-512-3p, hsa-miR-671-5p, hsa-miR-6855-5p, hsa-miR-4536-3p, hsa-miR-4690-3p,
hsa-miR-887-5p, hsa-miR-6807-5p, hsa-miR-3187-3p, hsa-miR-5685, hsa-miR-302e, hsa-miR-5007-5p, hsa-miR-4438, hsa-miR-6821-5p, hsa-miR-3940-5p, hsa-miR-211-3p, hsa-miR-129-5p, hsa-miR-193b-5p, hsa-miR-20a-5p, hsa-miR-302c-3p, hsa-miR-4507, hsa-miR-4797-5p, hsa-miR-302d-3p, hsa-miR-373-3p, hsa-miR-4687-5p, hsa-miR-6513-5p, hsa-miR-450a-1-3p, hsa-miR-5589-5p, hsa-miR-3913-5p, hsa-miR-4441
